GO term: deoxyhypusine synthase activity
Species: Bos taurus
Database: Gene Ontology annotations
Description: Catalysis of the reaction: [eIF5A-precursor]-lysine + spermidine = [eIF5A-precursor]-deoxyhypusine + propane-1,3-diamine. Four sub-reactions have been identified,in which the intermediates remain tightly associated with the enzyme: spermidine + NAD+ = dehydrospermidine + NADH; dehydrospermidine + [enzyme]-lysine = N-(4-aminobutylidene)-[enzyme]-lysine + propane-1,3-diamine; N-(4-aminobutylidene)-[enzyme]-lysine + [eIF5A-precursor]-lysine = N-(4-aminobutylidene)-[eIF5A-precursor]-lysine + [enzyme]-lysine; N-(4-aminobutylidene)-[eIF5A-precursor]-lysine + NADH + H+ = [eIF5A-precursor]-deoxyhypusine + NAD+.
Identifier: GO:0034038
Parent terms: is a transferase activity, transferring alkyl or aryl (other than methyl) groups
Aspect: molecular function
Evidence codes: IBA biological aspect of ancestor; IEA electronic annotation

Genes annotated directly (1):
- DHPS (deoxyhypusine synthase): enables, IEA; IBA
